NONMMUG011253
Mus musculus, miEAA, NPInter mature

microRNAs (26):
mmu-miR-351-5p, mmu-miR-199a-5p, mmu-miR-204-5p, mmu-miR-206-3p, mmu-miR-194-5p, mmu-miR-6353, mmu-miR-1a-3p, mmu-miR-6394, mmu-miR-7670-3p, mmu-miR-6349, mmu-miR-6382, mmu-miR-153-3p, mmu-miR-7b-5p, mmu-miR-490-3p, mmu-miR-758-3p, mmu-miR-323-3p, mmu-miR-379-5p, mmu-miR-1928, mmu-miR-7a-5p, mmu-miR-411-3p, mmu-miR-382-5p, mmu-miR-361-5p, mmu-miR-211-5p, mmu-miR-1193-3p, mmu-miR-199b-5p,
mmu-miR-542-3p
